Organism: Rattus norvegicus
Source: Alliance of Genome Resources disease annotations
Evidence codes: IEA electronic annotation

Associated genes (5):
- Cyp2a3 (cytochrome P450, family 2, subfamily a, polypeptide 3): implicated via orthology, IEA based on CYP2A6 (Hsa)
- Cyp2c24 (cytochrome P450, family 2, subfamily c, polypeptide 24): implicated via orthology, IEA based on CYP2C9 (Hsa)
- Cyp2c55 (cytochrome P450, family 2, subfamily c, polypeptide 55): implicated via orthology, IEA based on CYP2C9 (Hsa)
- Cyp2c66 (cytochrome P450, family 2, subfamily c, polypeptide 66): implicated via orthology, IEA based on CYP2C9 (Hsa)
- Vkorc1 (vitamin K epoxide reductase complex, subunit 1): implicated via orthology, IEA based on VKORC1 (Hsa)

Disease: warfarin resistance
An inherited metabolic disorder that is characterized by a high tolerance for the drug warfarin.
Identifier: DOID:0080665
Synonyms: Coumarin Resistance; poor metabolism of coumarin
Parent terms: is a inherited metabolic disorder
